Organism: Drosophila melanogaster
Source: TFLink, small-scale evidence

Targets (1):
- jing (jing): DNase I footprinting,inferred by curator [ORegAnno,REDfly]; PMID 20965965, 26578589, 11014815

Transcription factor: Deaf1 (Deformed epidermal autoregulatory factor-1)
